# developmental and epileptic encephalopathy 110

Organism: Homo sapiens
Source: Rat Genome Database disease ontology annotations
Evidence codes: IAGP association of genotype and phenotype

A developmental and epileptic encephalopathy characterized by profound global developmental delay and hypotonia apparent in infancy followed by onset of seizures in the first months or years of life that has material basis in homozygous or compound heterozygous mutation in the CACNA2D1 gene on chromosome 7q21.

Genes annotated directly (1):
- CACNA2D1 (calcium voltage-gated channel auxiliary subunit alpha2delta 1): IAGP from ClinVar; IAGP from OMIM; IAGP from ClinVar PMID:25741868; 2 more

Identifier: DOID:0070395
Synonyms: CACNA2D1-RELATED CONDITION; DEE110; early infantile epileptic encephalopathy 110
Parent terms: is a autosomal recessive disease; is a developmental and epileptic encephalopathy
